# Mast cell, Olfactory neuroepithelium

Organism: Homo sapiens
Source: CellMarker 2.0
Tissue: Olfactory neuroepithelium
Condition: normal

Marker genes (2):
- TPSAB1 (tryptase alpha/beta 1): experiment (PMID 32066986)
- TPSB2 (tryptase beta 2): experiment (PMID 32066986)

Cell Ontology: CL:0000097
Papers: Single cell analysis of olfactory neurogenesis and differentiation in adult humans. Nature neuroscience 2020 (PMID 32066986)
